# Charcot-Marie-Tooth disease type 4H

Organism: Danio rerio
Source: Alliance of Genome Resources disease annotations
Evidence codes: IEA electronic annotation

A Charcot-Marie-Tooth disease type 4 that has material basis in mutations in the gene encoding frabin (FGD4).

Associated genes (4):
- fgd (faciogenital dysplasia): implicated via orthology, IEA based on exc-5 (Cel)
- fgd1 (FYVE, RhoGEF and PH domain containing 1): implicated via orthology, IEA based on exc-5 (Cel)
- fgd4a (FYVE, RhoGEF and PH domain containing 4a): implicated via orthology, IEA based on FGD4 (Hsa), Fgd4 (Mmu), exc-5 (Cel)
- fgd4b (FYVE, RhoGEF and PH domain containing 4b): implicated via orthology, IEA based on FGD4 (Hsa), Fgd4 (Mmu), exc-5 (Cel)

Identifier: DOID:0110192
Synonyms: Charcot-Marie-Tooth disease, autosomal recessive, type 4H; Charcot-Marie-Tooth disease, demyelinating, autosomal recessive, type 4H; Charcot-Marie-Tooth disease, demyelinating, type 4H; Charcot-Marie-Tooth neuropathy, type 4H; CMT4H; FGD4-RELATED CONDITION
Parent terms: is a Charcot-Marie-Tooth disease type 4; is a autosomal recessive disease
